# Cdc73/Paf1 complex

Organism: Macaca mulatta
Source: Gene Ontology annotations
Aspect: cellular component
Evidence codes: IBA biological aspect of ancestor; IEA electronic annotation

A multiprotein complex that associates with RNA polymerase II and general RNA polymerase II transcription factor complexes and may be involved in both transcriptional initiation and elongation. In Saccharomyces the complex contains Paf1p, Cdc73p, Ctr9p, Rtf1p, and Leo1p.

Genes annotated directly (7):
- PAF1 (PAF1 homolog, Paf1/RNA polymerase II complex component): part of, IBA; IEA
- CDC73 (cell division cycle 73): part of, IEA; IBA
- PEX2 (peroxisomal biogenesis factor 2): part of, IBA; IEA
- RTF1 (RTF1 homolog, Paf1/RNA polymerase II complex component): part of, IBA; IEA
- LEO1 (RNA polymerase-associated protein LEO1): part of, IEA; IBA
- SKIC8 (SKI8 subunit of superkiller complex): part of, IEA; IBA
- CTR9 (CTR9 homolog, Paf1/RNA polymerase II complex component): part of, IBA; IEA | colocalizes with, IEA

Identifier: GO:0016593
Synonyms: Paf1 complex; Paf1p complex
Parent terms: is a transcription elongation factor complex; part of RNA polymerase II, holoenzyme
